Organism: Schizosaccharomyces pombe
Source: PomBase single-locus phenotype annotations

Genes whose perturbation gives this phenotype (1):
- cwh43 (glycosylceramide biosynthesis protein): cwh43-G753R (amino_acid_mutation, Not assayed or wild type, Substance quantification) PMID:30072439

Phenotype: triglyceride absent from cell
A cell phenotype observed in the vegetative growth phase of the life cycle in which the amount of one or more triglycerides measured in a cell is too low to detect.
Identifier: FYPO:0006974
Synonyms: TAG absent from cell; triacylglycerol absent from cell; triglyceride absent from cell during vegetative growth
Parent terms: is a substance absent from cell during vegetative growth; is a decreased cellular triglyceride level during vegetative growth
